ribonuclease T2 activity
Caenorhabditis elegans, Gene Ontology annotations

Catalysis of the reaction: a ribonucleotidyl-ribonucleotide-RNA + H2O = a 3'-end 3'-phospho-ribonucleotide-RNA + a 5'-end dephospho-ribonucleoside-RNA + H+. This reaction is a two-stage endonucleolytic cleavage to nucleoside 3'-phosphates and 3'-phosphooligonucleotides with 2',3'-cyclic phosphate intermediates.

Identifier: GO:0033897
Synonyms: acid ribonuclease activity; acid RNase activity; base-non-specific ribonuclease activity; Escherichia coli ribonuclease I' ribonuclease PP2 activity; non-base specific ribonuclease activity; nonbase-specific RNase activity
Parent terms: is a RNA endonuclease activity; is a phosphorus-oxygen lyase activity
Aspect: molecular function
Evidence codes: IEA electronic annotation

Genes annotated directly (1):
- rnst-2 (Ribonuclease T2 protein rnst-2): enables, IEA
